# tRNA (guanine(10)-N2)-methyltransferase activity

Organism: Candidozyma auris
Source: Gene Ontology annotations
Aspect: molecular function
Evidence codes: IEA electronic annotation

Catalysis of the reaction: guanosine(10) in tRNA + S-adenosyl-L-methionine = H+ + N(2)-methylguanosine(10) in tRNA + S-adenosyl-L-homocysteine.

Genes annotated directly (1):
- B9J08_003485: enables, IEA

Identifier: GO:0160102
Synonyms: tRNA (guanine(10)-N(2))-methyltransferase activity; tRNA (guanosine(10)-N(2))-methyltransferase activity
Parent terms: is a N-methyltransferase activity; is a tRNA (guanine) methyltransferase activity
